Relations of Homo sapiens RPSAP14 in curated interaction databases, through Pathway Commons

RPSAP14 interacts with TRIM25 (BioGRID) [PMID 29117863].